# GOBP_NEUROPEPTIDE_SIGNALING_PATHWAY

Organism: Mus musculus
Source: MSigDB 2026.2.Mm, GO biological process

neuropeptide signaling pathway

Members (108):
Glra1, Cartpt, Npy, Mc2r, Ntsr2, Hcrtr2, Oprl1, Nmu, Cysltr1, Qrfp, Penk, Gal, Gpr83, Crh, Rxfp4, Rapgef2, Grpr, Nmur2, Cckbr, Prokr1, Hcrtr1, Nppa, Nmur1, Glra2, Oprk1,
Npy6r, Prokr2, Nts, Uts2r, Nps, Sstr1, Npvf, Agrp, Sstr4, Oprm1, Pth2, Mc4r, Kiss1r, Galr3, Rela, Ltb4r2, Brs3, Nms, Gpr139, Npr3, Crcp, Gpr84, Mc1r, Sort1, Npy5r,
Qrfprl, Gpr143, Cort, Pnoc, Sstr2, Npff, Cysltr2, Sstr5, Nppb, Adcyap1, Ucn3, Ntsr1, Gipr, Ecel1, Pgr15l, Npbwr1, Qrfpr, Npffr2, Npsr1, Ppy, Oprd1, Sorl1, Mc5r, Prlhr, Rxfp3,
Pyy, Grp, Nmb, Gpr171, Sstr3, Gnai1, Mchr1, Npy2r, Npy4r, Gpr149, Gpr37, Nmbr, Crhr1, Scg5, Ecrg4, Calca, Gnaq, Npy1r, Hcrt, Galr2, Ptgdr2, Ltb4r1, Ucn, Npffr1, Tyro3,
Galr1, Mrgpra1, Mrgpra4, Mc3r, Pdyn, Cmklr2, Glrb, Glp1r

Exact source: GO:0007218
